Organism: Homo sapiens
Source: TFLink, small- and large-scale evidence (part 2 of 2)

Targets, continued:
MYCBP, MYCBPAP, MYCL, MYDGF, MYEF2, MYH10, MYH14, MYH9, MYL11, MYL12A, MYL12B, MYL5, MYLIP, MYO10, MYO18A, MYO19, MYO1B, MYO1D, MYO5B, MYO6, MYO9A, MYO9B, MYOCD, MYOF, MYORG,
MYPOP, MYRIP, MYSM1, MYZAP, MZT1, MZT2A, MZT2B, N4BP3, NAA10, NAA15, NAA20, NAA25, NAA30, NAA40, NAA60, NAA80, NAALADL2, NAB2, NABP1, NABP2, NACA, NACC1, NADK, NADK2, NADSYN1,
NAE1, NAGK, NAGLU, NAGPA, NAIF1, NAMPT, NANOG, NANS, NAP1L1, NAP1L4, NAPA, NAPB, NAPEPLD, NAPG, NAPRT, NAPSA, NARF, NASP, NAT9, NATD1, NAV2, NAXE, NBEAL2, NBN, NBPF1,
NBPF11, NCAM1, NCAPD2, NCAPD3, NCAPG, NCAPG2, NCBP1, NCBP3, NCDN, NCK2, NCKAP1, NCKAP5L, NCOA1, NCOA2, NCOA3, NCOA4, NCOA5, NCOA6, NCOR2, NCR3LG1, NDC1, NDE1, NDEL1, NDFIP2, NDNF,
NDOR1, NDRG1, NDRG2, NDRG4, NDST2, NDUFA10, NDUFA11, NDUFA12, NDUFA3, NDUFA6, NDUFAF4, NDUFAF6, NDUFAF8, NDUFB1, NDUFB10, NDUFB4, NDUFB5, NDUFC1, NDUFS1, NDUFS3, NDUFS5, NDUFS7, NDUFS8, NDUFV1, NDUFV2,
NEBL, NECAB3, NECAP2, NECTIN2, NEDD4L, NEDD9, NEGR1, NEIL2, NEK2, NEK3, NEK7, NELFA, NELFB, NELFCD, NELFE, NELL2, NEMP1, NEMP2, NENF, NEU1, NEURL2, NEUROG3, NF1, NF2, NFAT5,
NFATC1, NFATC2IP, NFATC3, NFATC4, NFE2, NFE2L1, NFIB, NFIC, NFIX, NFKB1, NFKB2, NFKBIA, NFKBIE, NFKBIZ, NFRKB, NFS1, NFYA, NFYB, NFYC, NHERF1, NHLRC2, NHLRC3, NHP2, NHS, NHSL1,
NIF3L1, NIFK, NIN, NIP7, NIPA2, NIPAL1, NIPAL2, NIPAL3, NIPAL4, NIPSNAP1, NIPSNAP2, NISCH, NKAIN1, NKAPD1, NKAPL, NKD1, NKD2, NKIRAS1, NKPD1, NKTR, NKX1-2, NKX6-1, NLE1, NLGN2, NLK,
NLN, NMB, NMD3, NME1, NME2, NME6, NMRAL1, NMRK1, NMT1, NMT2, NMUR1, NNMT, NOB1, NOC3L, NOC4L, NODAL, NOG, NOL11, NOL3, NOL6, NOL9, NOP10, NOP14, NOP16, NOP53,
NOP56, NOP58, NOP9, NOS1AP, NOSIP, NOTCH1, NOTUM, NOX4, NOXA1, NPAS1, NPAS2, NPDC1, NPEPPS, NPHP1, NPHP4, NPHS1, NPIPB2, NPLOC4, NPRL2, NPTN, NQO2, NR0B2, NR1D1, NR1D2, NR1H3,
NR2C2, NR2C2AP, NR2F6, NR3C1, NR3C2, NR4A1, NR4A2, NR4A3, NR6A1, NRBF2, NRBP1, NRBP2, NRCAM, NRDC, NREP, NRF1, NRG1, NRG2, NRG3, NRGN, NRIP1, NRL, NRM, NRP1, NRSN1,
NRXN2, NSA2, NSD2, NSD3, NSDHL, NSFL1C, NSMAF, NSMF, NSRP1, NSUN2, NSUN7, NT5C2, NT5C3A, NT5C3B, NT5DC3, NT5DC4, NT5E, NT5M, NTAN1, NTAQ1, NTHL1, NTM, NTMT1, NTMT2, NTNG2,
NUAK2, NUB1, NUBP1, NUBP2, NUBPL, NUCB1, NUCKS1, NUCLEOLIN, NUDC, NUDCD1, NUDCD3, NUDT1, NUDT14, NUDT15, NUDT16, NUDT16L1, NUDT18, NUDT2, NUDT22, NUDT3, NUDT4, NUDT4B, NUDT7, NUDT8, NUF2,
NUMA1, NUMB, NUP107, NUP133, NUP160, NUP188, NUP214, NUP42, NUP50, NUP54, NUP62, NUP62CL, NUP93, NUS1, NUSAP1, NUTM1, NVL, NXF1, NXN, NXT1, OAF, OARD1, OAZ1, OAZ3, OBSL1,
OCA2, OCEL1, OCIAD1, OCIAD2, ODAD1, ODC1, ODF2, ODR4, OGA, OGDHL, OGFOD2, OGFOD3, OGFR, OIP5, OLA1, OLFM2, OLFML2B, OLIG1, ONECUT2, OPA3, OPLAH, OPN3, ORAI1, ORC2, ORC3,
ORC4, ORC6, ORMDL1, ORMDL2, ORMDL3, OS9, OSBP, OSBP2, OSBPL10, OSBPL2, OSBPL5, OSBPL8, OSBPL9, OSCAR, OSCP1, OSER1, OSGEPL1, OSGIN1, OSGIN2, OSR2, OST4, OSTF1, OTUB1, OTUD1, OTUD3,
OTUD4, OTUD5, OTUD6B, OTUD7A, OTULIN, OTX1, OTX2, OXNAD1, P2RX4, P3H1, P3R3URF, P3R3URF-PIK3R3, P4HB, P4HTM, PA2G4, PAAF1, PAAT, PABIR2, PABPC1, PABPC4, PABPN1, PACRG, PACS1, PACS2, PACSIN3,
PAF1, PAFAH1B2, PAFAH1B3, PAFAH2, PAG1, PAICS, PAIP1, PAIP2B, PAK2, PAK4, PALD1, PALLD, PALM2AKAP2, PALM3, PALS1, PAM, PAM16, PAN2, PAN3, PANK2, PANK3, PANX1, PAPOLA, PAPOLB, PAPOLG,
PAPSS1, PAQR3, PAQR5, PAQR8, PAQR9, PARD3, PARD6A, PARD6B, PARL, PARN, PARP1, PARP10, PARP2, PARP3, PARP6, PARP8, PARS2, PASK, PATJ, PATL1, PATZ1, PAX9, PAXBP1, PAXIP1, PBLD,
PBRM1, PBX1, PBX2, PBX3, PBX4, PC, PCBD2, PCBP2, PCCA, PCCB, PCDH1, PCDH12, PCDH7, PCDH9, PCDHGC3, PCED1B, PCF11, PCGF1, PCGF3, PCGF5, PCID2, PCIF1, PCK2, PCLAF, PCM1,
PCMTD1, PCNA, PCNT, PCNX4, PCSK1, PCSK4, PCSK7, PCTP, PCYOX1L, PCYT2, PDCD2, PDCD2L, PDCD4, PDCD5, PDCD6, PDCL, PDCL3, PDE12, PDE4A, PDE4B, PDE4C, PDE4D, PDE5A, PDE6D, PDE7A,
PDE8A, PDF, PDGFA, PDGFD, PDGFRB, PDHA1, PDHA2, PDHX, PDIA3, PDIA4, PDIA6, PDIK1L, PDK1, PDK2, PDK3, PDLIM2, PDLIM4, PDLIM7, PDP1, PDPK1, PDRG1, PDS5A, PDS5B, PDXDC1, PDXK,
PDXP, PDZD11, PDZD2, PDZD8, PDZRN3, PEAK1, PEDS1, PEDS1-UBE2V1, PELI1, PELP1, PEMT, PEPD, PER1, PER3, PET100, PET117, PEX1, PEX10, PEX16, PEX19, PEX2, PEX26, PEX5L, PFDN4, PFKFB2,
PFKFB3, PFKFB4, PFKM, PFN1, PFN2, PGAM5, PGAP2, PGBD2, PGBD5, PGC, PGCKA1, PGD, PGGHG, PGK1, PGLYRP1, PGM1, PGM2, PGM2L1, PGM3, PGP, PGRMC2, PHACTR1, PHACTR2, PHACTR4, PHAF1,
PHAX, PHB2, PHC2, PHETA1, PHF12, PHF13, PHF19, PHF20L1, PHF21A, PHF21B, PHF23, PHF3, PHF5A, PHF6, PHF7, PHIP, PHKG2, PHLDA1, PHLDA3, PHLDB1, PHLDB2, PHLPP1, PHLPP2, PHOSPHO1, PHOSPHO2,
PHPT1, PHTF1, PHTF2, PHYH, PHYHIP, PI4K2A, PI4KA, PIAS1, PIAS2, PIAS3, PIAS4, PICALM, PIDD1, PIERCE1, PIF1, PIGF, PIGG, PIGN, PIGO, PIGP, PIGS, PIGU, PIGW, PIGX, PIH1D1,
PIH1D2, PIK3AP1, PIK3C2B, PIK3C3, PIK3CA, PIK3CB, PIK3IP1, PIK3R1, PIK3R2, PIK3R3, PIK3R4, PIM1, PIMREG, PIN1, PINX1, PIP4K2B, PIP4K2C, PIP4P1, PIPOX, PISD, PITHD1, PITPNA, PITPNB, PITPNC1, PITPNM1,
PITPNM2, PITRM1, PITX1, PIWIL4, PJVK, PKD1, PKD2, PKDCC, PKIA, PKM, PKMYT1, PKN2, PKN3, PKNOX1, PKP2, PKP3, PKP4, PLA2G6, PLAC8, PLAC9, PLAG1, PLAGL2, PLBD1, PLBD2, PLCB3,
PLCB4, PLCD1, PLCD3, PLCG1, PLCH2, PLCL1, PLCL2, PLCXD1, PLCXD2, PLD1, PLD2, PLD3, PLD6, PLEC, PLEKHA1, PLEKHA5, PLEKHA8, PLEKHF2, PLEKHG1, PLEKHG2, PLEKHG3, PLEKHG5, PLEKHJ1, PLEKHM2, PLEKHN1,
PLEKHO1, PLEKHO2, PLGRKT, PLIN3, PLK1, PLK2, PLK4, PLOD1, PLOD2, PLPBP, PLPP3, PLPP5, PLPP6, PLPPR2, PLPPR3, PLS1, PLSCR2, PLSCR3, PLSCR4, PLXNB2, PMAIP1, PMEL, PMEPA1, PML, PMM1,
PMM2, PMP22, PMS1, PMS2, PNKD, PNMT, PNO1, PNP, PNPLA3, PNPLA6, PNPLA7, PNPLA8, PNPO, PNRC2, POC1A, POC1B, POC5, PODXL, PODXL2, POFUT1, POFUT2, POFUT3, POFUT4, POGZ, POLA2,
POLD1, POLD2, POLD3, POLD4, POLDIP2, POLE, POLE2, POLH, POLI, POLM, POLN, POLQ, POLR1B, POLR1D, POLR1E, POLR1G, POLR2E, POLR2F, POLR2G, POLR2H, POLR2I, POLR2J3, POLR2K, POLR2L, POLR2M,
POLR3C, POLR3D, POLR3E, POLR3F, POLR3K, POM121C, POMGNT1, POMGNT2, POMK, POMP, POMT2, POMZP3, PON2, POP7, POPDC3, POR, PORCN, POU2F1, POU2F2, POU3F1, POU3F2, PPA1, PPAN, PPARD, PPAT,
PPCDC, PPDPF, PPFIA1, PPFIA3, PPFIA4, PPFIBP1, PPFIBP2, PPIA, PPIB, PPID, PPIE, PPIG, PPIH, PPIL3, PPIL4, PPIL6, PPL, PPM1A, PPM1F, PPM1G, PPM1H, PPM1J, PPM1K, PPM1M, PPM1N,
PPOX, PPP1CA, PPP1CB, PPP1CC, PPP1R10, PPP1R12B, PPP1R12C, PPP1R13B, PPP1R13L, PPP1R14C, PPP1R15A, PPP1R15B, PPP1R16A, PPP1R16B, PPP1R18, PPP1R21, PPP1R26, PPP1R37, PPP1R3B, PPP1R3D, PPP1R3E, PPP1R7, PPP1R8, PPP2CA, PPP2CB,
PPP2R1A, PPP2R2A, PPP2R3A, PPP2R3B, PPP2R3C, PPP2R5A, PPP2R5B, PPP2R5C, PPP2R5D, PPP3CA, PPP3CC, PPP3R1, PPP4R1, PPP4R3A, PPP4R3B, PPP5C, PPP5D1P, PPP6R1, PPP6R2, PPTC7, PRADC1, PRAME, PRDM10, PRDM11, PRDM2,
PRDM4, PRDM5, PRDX1, PRDX2, PRDX5, PREB, PRELID1, PRELID2, PRELID3A, PRELID3B, PREPL, PREX1, PRICKLE1, PRICKLE4, PRIM1, PRIM2, PRIMPOL, PRKAA2, PRKAB2, PRKACA, PRKAG1, PRKAG2, PRKAR1A, PRKAR2A, PRKAR2B,
PRKCD, PRKCE, PRKCG, PRKCH, PRKCI, PRKCZ, PRKD1, PRKDC, PRKN, PRKRA, PRKRIP1, PRL, PRMT1, PRMT2, PRMT3, PRMT5, PRNP, PROCA1, PROK2, PROKR1, PROM1, PRORP, PROS1, PROSER1, PROSER2,
PROSER3, PROX1, PRPF18, PRPF3, PRPF31, PRPF38B, PRPF39, PRPF40A, PRPF40B, PRPF6, PRPF8, PRR13, PRR5, PRRC2A, PRRC2C, PRRG2, PRRT2, PRSS16, PRSS22, PRSS27, PRSS36, PRTG, PRUNE1, PRXL2B, PRXL2C,
PSAP, PSAT1, PSD3, PSEN2, PSENEN, PSIP1, PSKH1, PSMA2, PSMA3, PSMA6, PSMB1, PSMB10, PSMB3, PSMB5, PSMB7, PSMC3, PSMC3IP, PSMC4, PSMC6, PSMD1, PSMD12, PSMD2, PSMD3, PSMD4, PSMD5,
PSMD6, PSMD7, PSMD8, PSME3, PSME3IP1, PSMF1, PSMG2, PSPC1, PSPH, PSRC1, PSTK, PTAFR, PTAR1, PTBP1, PTBP2, PTBP3, PTCH1, PTCH2, PTDSS1, PTDSS2, PTEN, PTER, PTGDR, PTGES, PTGES2,
PTGES3, PTGFR, PTGFRN, PTGR1, PTHLH, PTK2B, PTK7, PTMA, PTMS, PTOV1, PTP4A1, PTP4A2, PTPA, PTPN1, PTPN11, PTPN12, PTPN13, PTPN14, PTPN18, PTPN21, PTPN23, PTPN6, PTPN9, PTPRA, PTPRD,
PTPRG, PTPRH, PTPRK, PTPRN2, PTPRS, PTPRZ1, PTRH2, PTRHD1, PTTG1, PUDP, PUF60, PUM1, PUM2, PUM3, PURA, PURB, PURG, PUS7, PUS7L, PUSL1, PVR, PWP1, PWWP2A, PWWP3A, PXDC1,
PXK, PXMP2, PXMP4, PXT1, PXYLP1, PYCR1, PYCR2, PYCR3, PYGO1, PYM1, QARS1, QKI, QPCTL, QRICH1, QSER1, QSOX1, QTGAL, QTMAN, R3HDM1, R3HDM2, RAB10, RAB11A, RAB11B, RAB11FIP1, RAB11FIP2,
RAB11FIP4, RAB12, RAB14, RAB18, RAB1A, RAB1B, RAB21, RAB22A, RAB24, RAB25, RAB27B, RAB28, RAB2A, RAB31, RAB32, RAB34, RAB35, RAB39A, RAB3A, RAB3D, RAB3GAP2, RAB3IP, RAB40B, RAB43, RAB4A,
RAB4B, RAB5A, RAB5B, RAB5C, RAB5IF, RAB6A, RAB6B, RAB7A, RAB8A, RAB8B, RAB9A, RABAC1, RABEP2, RABEPK, RABGAP1, RABGAP1L, RABGEF1, RABGGTB, RABIF, RABL2B, RABL6, RAC1, RACGAP1, RAD1, RAD23A,
RAD23B, RAD50, RAD51AP1, RAD51B, RAD51C, RAD51D, RAD52, RAD54B, RAD54L, RAD9A, RADIL, RAE1, RAF1, RAG2, RAI1, RAI14, RALA, RALB, RALBP1, RALGAPB, RALGDS, RALY, RAMP2, RAN, RANBP10,
RANBP2, RANBP3, RANBP9, RANGAP1, RAP1A, RAP1B, RAP1GAP, RAP1GDS1, RAP2B, RAPGEF1, RARA, RARB, RARG, RARS2, RASA1, RASAL1, RASD2, RASEF, RASIP1, RASL11A, RASL11B, RASSF1, RASSF5, RAVER1, RB1,
RB1CC1, RBAK, RBAK-RBAKDN, RBBP4, RBBP5, RBBP6, RBBP8, RBBP9, RBFOX2, RBL1, RBL2, RBM12B, RBM15, RBM15B, RBM17, RBM20, RBM22, RBM23, RBM24, RBM25, RBM26, RBM27, RBM28, RBM33, RBM38,
RBM39, RBM4, RBM42, RBM45, RBM48, RBM4B, RBM6, RBM7, RBM8A, RBMS1, RBPJ, RBPMS2, RBSN, RBX1, RCAN1, RCBTB1, RCBTB2, RCC1, RCC2, RCCD1, RCHY1, RCL1, RCN1, RCN2, RCN3,
RCOR1, RCOR3, RDH13, RDH14, RDX, RECK, RECQL, RECQL4, RECQL5, REEP2, REEP4, REEP5, REEP6, REL, RELA, RELB, RELCH, RELL1, RELT, REPIN1, RER1, RERE, RESF1, REST, RETREG3,
REV1, REV3L, REXO1, REXO4, REXO5, RFC2, RFESD, RFFL, RFK, RFNG, RFT1, RFWD3, RFX1, RFX2, RFX3, RFX5, RFX7, RFXANK, RFXAP, RGCC, RGL1, RGMA, RGMB, RGP1, RGS14,
RGS16, RGS2, RGS20, RGS5, RGS6, RGS7, RGS9, RHBDD2, RHBDF2, RHEB, RHEBL1, RHOA, RHOB, RHOBTB2, RHOBTB3, RHOC, RHOF, RHOG, RHOT1, RHOT2, RHPN2, RIBC1, RIBC2, RIC1, RIC3,
RIC8A, RIC8B, RICTOR, RIIAD1, RILP, RILPL1, RIMKLA, RIMKLB, RIMOC1, RIMS1, RIMS3, RING1, RINT1, RIOX1, RIOX2, RIPK2, RIPK4, RIPOR2, RITA1, RMC1, RMDN1, RMDN2, RMDN3, RMND1, RMND5B,
RMP64, RNASE11, RNASE4, RNASEH1, RNASEH2C, RNASEK, RNASEK-C17orf49, RND1, RNF103, RNF114, RNF115, RNF122, RNF123, RNF126, RNF13, RNF130, RNF138, RNF14, RNF152, RNF166, RNF167, RNF168, RNF170, RNF180, RNF181,
RNF187, RNF19A, RNF19B, RNF2, RNF207, RNF213, RNF214, RNF215, RNF216, RNF220, RNF227, RNF24, RNF43, RNF44, RNF6, RNF7, RNFT2, RNGTT, RNMT, RNPEP, RNPEPL1, RO60, ROBO3, ROCK1, ROM1,
ROMO1, ROPN1L, ROR1, RORA, RP2, RP9, RPA2, RPE, RPF1, RPGRIP1L, RPIA, RPL10A, RPL11, RPL12, RPL13, RPL13A, RPL15, RPL18, RPL19, RPL21, RPL22, RPL22L1, RPL23, RPL23A, RPL24,
RPL27A, RPL28, RPL29, RPL3, RPL32, RPL34, RPL35, RPL35A, RPL36, RPL36A, RPL36A-HNRNPH2, RPL37, RPL38, RPL39L, RPL6, RPL7L1, RPL8, RPN2, RPP14, RPP21, RPP25, RPP40, RPRD1A, RPRD2, RPRM,
RPS12, RPS14, RPS15, RPS16, RPS17, RPS19, RPS2, RPS23, RPS25, RPS26, RPS27, RPS27L, RPS29, RPS3, RPS5, RPS6KA2, RPS6KA3, RPS6KA4, RPS6KB2, RPS6KC1, RPS7, RPS8, RPSA, RPUSD1, RPUSD4,
RRAGC, RRBP1, RRM2, RRP1, RRP15, RRP1B, RRP8, RRP9, RRS1, RSAD1, RSAD2, RSBN1, RSBN1L, RSL1D1, RSPH1, RSPH3, RSPRY1, RSRC1, RSRC2, RSRP1, RSU1, RTEL1, RTEL1-TNFRSF6B, RTKN, RTL10,
RTN1, RTN2, RTN3, RTN4R, RTN4RL1, RTN4RL2, RTRAF, RTTN, RUBCN, RUBCNL, RUFY1, RUFY2, RUMY1, RUNDC3A, RUNDC3B, RUNX1, RUNX1T1, RUSC2, RWDD1, RWDD2A, RWDD3, RWDD4, RYBP, RYK, S100A10,
S100A11, S100A16, S100A2, S100A9, S100PBP, S100Z, S1PR2, SAC3D1, SACK1A, SACK1D, SACK1G, SACK1H, SACM1L, SACS, SAE1, SAFB, SAFB2, SALL1, SALL2, SALL4, SAMD10, SAMD11, SAMD13, SAMD4A, SAMD4B,
SAMD5, SAMHD1, SAMM50, SANBR, SAP30, SAP30BP, SAPCD2, SAR1A, SAR1B, SARAF, SARNP, SARS2, SART1, SART3, SASH1, SAT1, SAT2, SATB1, SAXO2, SAXO5, SAXO6, SBDS, SBF1, SBF2, SBNO2,
SC5D, SCAF1, SCAF11, SCAF4, SCAF8, SCAMP3, SCAMP4, SCAMP5, SCAND1, SCAND3, SCAP, SCAPER, SCARB1, SCD, SCFD2, SCIN, SCLY, SCML1, SCN2A, SCN4B, SCN5A, SCN9A, SCNM1, SCNN1G, SCO1,
SCPEP1, SCRIB, SCRN1, SCRN3, SCUBE1, SCUBE2, SCYL1, SDC4, SDCBP, SDCCAG8, SDE2, SDF2L1, SDF4, SDHA, SDHB, SDHD, SDK1, SDSL, SEC14L1, SEC14L2, SEC14L4, SEC14L5, SEC16B, SEC22A, SEC22B,
SEC22C, SEC24A, SEC24B, SEC24C, SEC31A, SEC61A1, SEC61A2, SEC61B, SECISBP2, SECISBP2L, SEH1L, SEL1L, SELENOF, SELENOI, SELENOM, SELENOO, SELENOS, SELENOV, SELENOW, SEMA3C, SEMA3F, SEMA4B, SEMA4C, SEMA4F, SEMA6C,
SEMA6D, SEMA7A, SENP2, SENP5, SENP8, SEPHS1, SEPSECS, SEPTIN10, SEPTIN11, SEPTIN2, SEPTIN4, SEPTIN5, SEPTIN7, SEPTIN9, SERBP1, SERGEF, SERINC2, SERP1, SERPINB1, SERPINB5, SERPINB8, SERPING1, SERTAD2, SERTAD3, SESN1,
SESN2, SESN3, SET, SETBP1, SETD1A, SETD2, SETD3, SETD5, SETD6, SETD9, SETDB2, SETMAR, SETX, SEZ6, SF1, SF3A1, SF3A2, SF3B2, SF3B4, SF3B5, SF3B6, SFI1, SFMBT1, SFN, SFPQ,
SFR1, SFRP1, SFSWAP, SFT2D2, SFXN1, SFXN4, SFXN5, SGCB, SGK1, SGK3, SGMS1, SGMS2, SGO2, SGPL1, SGSM1, SGSM3, SGTA, SGTB, SH2B1, SH2B3, SH2D3A, SH2D5, SH2D6, SH3BGRL2, SH3BGRL3,
SH3BP1, SH3BP2, SH3BP5, SH3GL1, SH3GL2, SH3GL3, SH3GLB2, SH3RF1, SH3RF2, SH3TC2, SH3YL1, SHARPIN, SHBG, SHC1, SHISA2, SHISA4, SHISA5, SHISAL2B, SHLD3, SHMT1, SHMT2, SHOC2, SHOX2, SHPK, SHROOM2,
SIAH1, SIDT2, SIGMAR1, SIK2, SIK3, SIL1, SIN3A, SIN3B, SINHCAF, SIPA1, SIPA1L1, SIRAL1, SIRAL2, SIRPA, SIRT1, SIRT4, SIRT6, SIT1, SIX1, SIX5, SKA3, SKAP2, SKI, SKIC2, SKIC8,
SKIDA1, SKIL, SKP1, SKP2, SLAIN2, SLBP, SLC10A3, SLC11A2, SLC12A2, SLC12A6, SLC12A8, SLC12A9, SLC13A3, SLC16A1, SLC16A14, SLC16A5, SLC16A6, SLC16A7, SLC18A3, SLC19A1, SLC1A5, SLC1A6, SLC20A1, SLC20A2, SLC22A15,
SLC22A31, SLC22A4, SLC23A2, SLC24A1, SLC25A1, SLC25A10, SLC25A11, SLC25A12, SLC25A13, SLC25A16, SLC25A17, SLC25A20, SLC25A24, SLC25A25, SLC25A28, SLC25A29, SLC25A30, SLC25A32, SLC25A33, SLC25A35, SLC25A36, SLC25A37, SLC25A39, SLC25A40, SLC25A42,
SLC25A44, SLC25A6, SLC26A2, SLC26A4, SLC26A6, SLC27A1, SLC27A2, SLC27A4, SLC27A5, SLC29A3, SLC2A1, SLC2A10, SLC2A13, SLC2A8, SLC2A9, SLC30A1, SLC30A5, SLC31A1, SLC31A2, SLC33A1, SLC33A2, SLC35A3, SLC35A4, SLC35A5, SLC35B1,
SLC35B2, SLC35C1, SLC35D1, SLC35D2, SLC35D4, SLC35E1, SLC35E2B, SLC35E3, SLC35F2, SLC35F5, SLC35F6, SLC35H1, SLC36A1, SLC36A4, SLC38A1, SLC38A10, SLC38A12, SLC38A9, SLC39A1, SLC39A11, SLC39A13, SLC39A14, SLC39A3, SLC39A4, SLC39A6,
SLC3A2, SLC40A1, SLC41A1, SLC41A2, SLC41A3, SLC43A2, SLC43A3, SLC44A2, SLC44A3, SLC45A4, SLC46A3, SLC48A1, SLC49A4, SLC4A1AP, SLC4A2, SLC4A3, SLC4A7, SLC4A8, SLC50A1, SLC52A2, SLC5A3, SLC5A6, SLC66A1, SLC66A2, SLC67A1,
SLC68A1, SLC6A19, SLC6A4, SLC6A6, SLC71A1, SLC71A2, SLC7A1, SLC7A11, SLC7A5, SLC7A7, SLC8A1, SLC8A2, SLC8B1, SLC9A5, SLC9B2, SLC9D1, SLCO1A2, SLCO2A1, SLCO3A1, SLFN12, SLIT3, SLK, SLMAP, SLU7, SLX4,
SLX4IP, SLX9, SMAD1, SMAD2, SMAD3, SMAD6, SMAD7, SMAP1, SMARCA2, SMARCA4, SMARCC1, SMARCC2, SMARCD2, SMARCD3, SMC1A, SMC2, SMCHD1, SMDT1, SMG1, SMG5, SMG6, SMG7, SMIM1, SMIM12, SMIM19,
SMIM20, SMIM29, SMIM7, SMIM8, SMKR1, SMOX, SMPD1, SMPD2, SMPD3, SMPD4, SMS, SMTNL2, SMU1, SMUG1, SMURF2, SMYD2, SMYD5, SNAI1, SNAI2, SNAP23, SNAP29, SNAP91, SNAPC1, SNAPC2, SNAPC3,
SNAPC4, SNAPC5, SND1, SNED1, SNN, SNRNP25, SNRNP40, SNRNP48, SNRNP70, SNRPA, SNRPA1, SNRPB, SNRPC, SNRPD1, SNRPD2, SNRPD3, SNRPE, SNRPG, SNRPN, SNTA1, SNTB2, SNUPN, SNW1, SNX1, SNX11,
SNX12, SNX15, SNX16, SNX17, SNX18, SNX19, SNX2, SNX24, SNX25, SNX29, SNX30, SNX32, SNX6, SNX7, SNX8, SOCS1, SOCS2, SOCS5, SOCS7, SOD1, SOD2, SOHLH2, SON, SORBS1, SORCS2,
SORD, SORT1, SOS1, SOS2, SOWAHC, SOX12, SOX14, SOX6, SOX7, SP1, SP2, SP3, SP4, SP5, SP6, SP7, SP8, SP9, SPACA6, SPACA9, SPAG1, SPAG16, SPAG4, SPAG5, SPAG7,
SPAG9, SPAST, SPATA1, SPATA13, SPATA20, SPATA2L, SPATA6, SPC24, SPC25, SPCS1, SPCS2, SPCS3, SPECC1, SPECC1L, SPEG, SPEN, SPG11, SPG21, SPG7, SPHK2, SPIDR, SPIN1, SPIN2B, SPINDOC, SPINK4,
SPINT2, SPMIP5, SPMIP8, SPNS1, SPNS2, SPOP, SPOPL, SPOUT1, SPP1, SPPL2A, SPPL3, SPRED1, SPRED2, SPRING, SPRTN, SPRY1, SPRYD3, SPSB1, SPSB2, SPSB3, SPTAN1, SPTBN1, SPTBN4, SPTLC1, SPTLC2,
SQLE, SQSTM1, SRBD1, SRCAP, SRD5A1, SRD5A3, SREBF1, SREBF2, SREK1, SRGAP1, SRGAP2, SRGAP2B, SRM, SRP54, SRP9, SRPK1, SRPRA, SRR, SRRD, SRRM1, SRRM2, SRRM3, SRRM5, SRSF1, SRSF10,
SRSF11, SRSF2, SRSF3, SRSF4, SRSF5, SRSF6, SRSF7, SRSF9, SS18L2, SSB, SSBP1, SSBP2, SSBP3, SSBP4, SSH2, SSH3, SSNA1, SSR1, SSR2, SSR4, SSTR2, SSU72, SSX2IP, ST13, ST20,
ST3GAL1, ST3GAL2, ST3GAL3, ST3GAL5, ST6GALNAC3, ST6GALNAC4, ST7, ST7L, ST8SIA2, STAC, STAG1, STAG3, STAP2, STARD10, STARD3, STARD5, STARD9, STAT1, STAT2, STAT3, STAT5B, STAT6, STAU1, STIM2, STIMATE,
STIMATE-MUSTN1, STIP1, STK11, STK17A, STK17B, STK25, STK3, STK32C, STK35, STK38, STK38L, STK4, STK40, STKLD1, STMN1, STMN3, STN1, STOM, STOML1, STON2, STOX1, STPG1, STRA6, STRADA, STRADB,
STRBP, STRIP2, STRN, STRN3, STT3A, STT3B, STUB1, STX10, STX11, STX12, STX17, STX18, STX2, STX3, STX4, STXBP1, STXBP2, SUCLG1, SUCO, SUGCT, SUGP1, SUGT1, SULF2, SULT1A1, SULT2B1,
SUMF1, SUMO1, SUMO2, SUMO3, SUN1, SUN2, SUPT20H, SUPT3H, SUPT4H1, SUPT5H, SUPT7L, SUPV3L1, SURF1, SURF2, SURF4, SURF6, SUSD6, SUV39H1, SUV39H2, SUZ12, SVBP, SVEP1, SWAP70, SWI5, SWSAP1,
SWT1, SYAP1, SYCE2, SYCE3, SYCP2, SYCP2L, SYDE2, SYMPK, SYNCRIP, SYNE1, SYNGAP1, SYNGR1, SYNGR3, SYNGR4, SYNJ1, SYNJ2, SYNM, SYNPO2, SYNRG, SYPL1, SYS1, SYS1-DBNDD2, SYT11, SYT7, SYT8,
SYT9, SYVN1, SZRD1, TAB1, TACC1, TACC2, TADA2B, TADA3, TAF12, TAF13, TAF15, TAF1A, TAF1B, TAF1C, TAF1D, TAF5L, TAF6, TAF6L, TAF8, TAFA4, TAFA5, TALDO1, TANC1, TANGO2, TANGO6,
TAOK1, TAOK2, TAOK3, TAP2, TARS1, TAS1R1, TASOR, TASOR2, TATDN2, TAX1BP3, TBC1D1, TBC1D10A, TBC1D10B, TBC1D13, TBC1D14, TBC1D15, TBC1D17, TBC1D2, TBC1D20, TBC1D23, TBC1D24, TBC1D25, TBC1D31, TBC1D5, TBC1D7,
TBC1D8, TBC1D9, TBC1D9B, TBCB, TBCCD1, TBCD, TBCEL, TBK1, TBL1X, TBL1XR1, TBL2, TBL3, TBP, TBX3, TBXT, TC2N, TCAF1, TCAIM, TCEA1, TCEA2, TCEANC, TCEANC2, TCF12, TCF19, TCF25,
TCF3, TCF4, TCF7, TCF7L1, TCF7L2, TCFL5, TCIRG1, TCOF1, TCP11L2, TCTA, TCTN1, TCTN3, TDG, TDP1, TDRD5, TDRD7, TDRP, TEAD1, TEAD3, TECPR1, TECPR2, TECR, TEDC1, TEDC2, TEF,
TELO2, TENM3, TENT4A, TENT4B, TENT5C, TEPSIN, TERF1, TERF2, TERF2IP, TES, TESK2, TESMIN, TET2, TEX10, TEX12, TEX14, TEX26, TEX261, TEX264, TEX30, TEX38, TEX9, TF, TFAM, TFAP2A,
TFAP2C, TFB1M, TFDP1, TFF1, TFG, TFPT, TFR2, TFRC, TGDS, TGFA, TGFB1, TGFBR1, TGFBRAP1, TGIF1, TGM2, TGOLN2, TGS1, THAP1, THAP12, THAP3, THAP5, THAP6, THAP7, THAP8, THAP9,
THBS3, THBS4, THEM4, THEM6, THOC5, THOC7, THOP1, THPO, THRA, THRAP3, THSD1, THSD4, THUMPD1, THUMPD2, TIAL1, TICAM2, TICRR, TIGAR, TIGD1, TIGD2, TIGD3, TIGD5, TIGD6, TIMELESS, TIMM10,
TIMM13, TIMM17A, TIMM21, TIMM22, TIMM29, TIMM44, TIMM50, TIMM8B, TIMMDC1, TIMP1, TIMP4, TINAGL1, TIPARP, TIPE1, TIPIN, TIPRL, TIRAP, TJAP1, TJP1, TJP2, TJP3, TK1, TK2, TKFC, TKT,
TLCD1, TLCD3B, TLCD4, TLCD4-RWDD3, TLCD5, TLE1, TLE2, TLE3, TLE4, TLE6, TLK2, TLN1, TLR5, TM2D2, TM7SF2, TM9SF2, TM9SF3, TM9SF4, TMBIM1, TMBIM6, TMC5, TMC6, TMCC1, TMCC2, TMCO1,
TMCO4, TMCO6, TMED1, TMED10, TMED7, TMEM102, TMEM106B, TMEM106C, TMEM11, TMEM115, TMEM116, TMEM117, TMEM120A, TMEM120B, TMEM121, TMEM123, TMEM126A, TMEM126B, TMEM127, TMEM128, TMEM131, TMEM132B, TMEM135, TMEM138, TMEM141,
TMEM143, TMEM145, TMEM147, TMEM14B, TMEM14C, TMEM150A, TMEM151B, TMEM156, TMEM160, TMEM161B, TMEM165, TMEM167A, TMEM168, TMEM170A, TMEM170B, TMEM175, TMEM179, TMEM18, TMEM183A, TMEM184A, TMEM184B, TMEM184C, TMEM185B, TMEM186, TMEM198,
TMEM200B, TMEM201, TMEM203, TMEM205, TMEM208, TMEM209, TMEM219, TMEM223, TMEM229A, TMEM234, TMEM237, TMEM242, TMEM248, TMEM250, TMEM256, TMEM256-PLSCR3, TMEM258, TMEM259, TMEM263, TMEM266, TMEM33, TMEM35B, TMEM38A, TMEM38B, TMEM39B,
TMEM41A, TMEM41B, TMEM43, TMEM44, TMEM50B, TMEM51, TMEM52, TMEM53, TMEM59, TMEM60, TMEM65, TMEM68, TMEM70, TMEM74, TMEM79, TMEM80, TMEM86A, TMEM87A, TMEM87B, TMEM91, TMEM94, TMEM97, TMEM98, TMPO, TMPPE,
TMPRSS11F, TMPRSS4, TMSB15A, TMSB15B, TMTC3, TMTC4, TMUB2, TMX2, TMX3, TNC, TNFAIP1, TNFAIP3, TNFAIP8, TNFRSF10A, TNFRSF19, TNFRSF21, TNIK, TNIP1, TNIP2, TNK1, TNK2, TNKS, TNPO1, TNPO2, TNRC18,
TNRC6C, TNS1, TNS4, TOB1, TOB2, TOGARAM1, TOLLIP, TOM1L2, TOMM20, TOMM22, TOMM34, TOMM7, TOMM70, TONSL, TOP1, TOP1MT, TOP2A, TOP2B, TOP6BL, TOR1A, TOR1AIP1, TOR1B, TOR3A, TOX2, TP53,
TP53BP2, TP53I3, TP53INP1, TP53INP2, TP53RK, TP53TG5, TPCN2, TPD52, TPGS2, TPK1, TPM1, TPM3, TPM4, TPMT, TPP2, TPR, TPRA1, TPRG1L, TPRKB, TPRN, TPST2, TPT1, TRA2B, TRABD, TRADD,
TRAF7, TRAFD1, TRAIP, TRAK1, TRAK2, TRAM1, TRAM2, TRAP1, TRAPPC1, TRAPPC11, TRAPPC12, TRAPPC13, TRAPPC2, TRAPPC2B, TRAPPC2L, TRAPPC3, TRAPPC4, TRAPPC8, TRAPPC9, TRBJ2-3, TRBJ2-4, TRBJ2-5, TRBJ2-6, TRBJ2-7, TRDMT1,
TRERF1, TREX1, TRIAP1, TRIB1, TRIM11, TRIM17, TRIM23, TRIM24, TRIM28, TRIM3, TRIM32, TRIM33, TRIM35, TRIM36, TRIM37, TRIM41, TRIM45, TRIM52, TRIM56, TRIM59, TRIM6, TRIM6-TRIM34, TRIM62, TRIM65, TRIM68,
TRIM69, TRIOBP, TRIP10, TRIP11, TRIP13, TRIP4, TRIQK, TRIR, TRMT1, TRMT112, TRMT1L, TRMT9B, TRNAU1AP, TRNP1, TROAP, TRPC1, TRPC3, TRPM3, TRPM4, TRPM7, TRPS1, TRPT1, TRRAP, TRUB1, TSACC,
TSC1, TSC2, TSC22D1, TSC22D2, TSC22D4, TSEN15, TSEN2, TSEN34, TSGA10, TSLIG1, TSLIG3B, TSN, TSNARE1, TSNAX, TSNAX-DISC1, TSNAXIP1, TSPAN1, TSPAN10, TSPAN12, TSPAN13, TSPAN14, TSPAN15, TSPAN17, TSPAN3, TSPAN33,
TSPAN4, TSPAN5, TSPAN9, TSPYL2, TSR3, TSSC4, TSSK3, TSTD1, TSTD2, TSTD3P, TTBK2, TTC12, TTC13, TTC17, TTC19, TTC21B, TTC23, TTC23L, TTC24, TTC27, TTC28, TTC3, TTC38, TTC39B, TTC4,
TTC7A, TTC9C, TTF1, TTI2, TTK, TTLL1, TTLL12, TTLL13, TTLL3, TTLL4, TTLL6, TTLL7, TTLL9, TTYH2, TUBA1B, TUBA1C, TUBA4A, TUBB, TUBB3, TUBB8, TUBG1, TUBGCP2, TUBGCP4, TUFM, TUFT1,
TUSC2, TUSC3, TUT4, TUT7, TVP23B, TWF1, TWSG1, TXLNA, TXLNG, TXNDC11, TXNDC15, TXNDC16, TXNDC5, TXNDC9, TXNIP, TXNRD1, TXNRD2, TYMP, TYRO3, TYSND1, TYW1, TYW1B, U2AF1L4, U2AF2, U2SURP,
UACA, UAP1, UBA1, UBA52, UBAC1, UBAC2, UBALD1, UBALD2, UBAP1, UBAP2, UBAP2L, UBASH3A, UBB, UBC, UBE2A, UBE2D2, UBE2D3, UBE2E1, UBE2E2, UBE2E3, UBE2F, UBE2F-SCLY, UBE2G1, UBE2H, UBE2I,
UBE2J1, UBE2J2, UBE2K, UBE2L3, UBE2M, UBE2N, UBE2O, UBE2Q1, UBE2S, UBE2T, UBE2V1, UBE2V2, UBE2W, UBE2Z, UBE3B, UBE3C, UBE4B, UBFD1, UBIAD1, UBL5, UBN1, UBOX5, UBP1, UBQLN1, UBQLN4,
UBR3, UBR5, UBR7, UBTD1, UBTF, UBXN10, UBXN11, UBXN2A, UBXN2B, UBXN6, UCHL5, UCKL1, UFD1, UFSP2, UGCG, UGDH, UGGT1, UGGT2, UGP2, UGT8, UHRF1, UIMC1, ULK1, ULK2, ULK3,
ULK4, UNC119, UNC13B, UNC13D, UNC45A, UNC50, UNC5A, UNC5C, UNC5D, UNC79, UNC80, UNC93B1, UNG, UNK, UNKL, UPF1, UPF2, UPK3BL1, UPP1, UPP2, UQCC1, UQCC4, UQCC5, UQCC6, UQCR11,
UQCRB, UQCRC1, URB1, URB2, URGCP, URGCP-MRPS24, URM1, UROD, UROS, USE1, USF2, USF3, USP1, USP12, USP13, USP14, USP19, USP2, USP20, USP22, USP24, USP25, USP28, USP3, USP31,
USP32, USP34, USP35, USP36, USP39, USP4, USP40, USP42, USP46, USP48, USP53, USP6NL, USP9X, USPL1, UTP11, UTP14A, UTP20, UTP23, UTP3, UTP6, UTRN, UVSSA, UXT, VAC14, VAMP2,
VAMP3, VAMP4, VAMP8, VANGL1, VAPA, VAPB, VARS1, VARS2, VASP, VAT1, VAV3, VCL, VCP, VCPIP1, VCPKMT, VDAC2, VDAC3, VDR, VEGFB, VEGFC, VEPH1, VEZF1, VEZT, VGF, VGLL4,
VILL, VIM, VIPR1, VIRMA, VKORC1L1, VMA12, VMAC, VMP1, VPS11, VPS13A, VPS13B, VPS13C, VPS13D, VPS16, VPS18, VPS26A, VPS26B, VPS26C, VPS28, VPS33A, VPS35, VPS36, VPS37A, VPS37B, VPS37D,
VPS39, VPS4A, VPS4B, VPS51, VPS53, VPS54, VPS72, VPS8, VPS9D1, VRK3, VRTN, VSIG10, VSIR, VSTM4, VTCN1, VWA1, VWA5A, VWA7, VXN, WAC, WAPL, WARS1, WARS2, WASF1, WASF2,
WASF3, WASHC2A, WASHC2C, WASHC3, WASHC4, WASL, WBP1, WBP11, WBP1L, WBP2, WDCP, WDFY1, WDPCP, WDR1, WDR13, WDR19, WDR20, WDR24, WDR25, WDR26, WDR27, WDR3, WDR37, WDR43, WDR45,
WDR45B, WDR47, WDR48, WDR49, WDR5, WDR59, WDR6, WDR62, WDR70, WDR73, WDR77, WDR81, WDR82, WDR83, WDR83OS, WDR89, WDR90, WDR91, WDR97, WDSUB1, WDTC1, WEE1, WFS1, WHRN, WIPI1,
WIPI2, WIZ, WLS, WNK4, WNT1, WNT10A, WNT11, WNT3, WNT5B, WRAP53, WRN, WRNIP1, WSB1, WSB2, WSCD2, WTAP, WTIP, WWC2, WWC3, WWP1, WWTR1, XAB2, XBP1, XDH, XIAP,
XKR5, XKR6, XPA, XPC, XPNPEP3, XPO1, XPO4, XPO5, XPO6, XPO7, XPOT, XRCC2, XRCC3, XRCC4, XRCC5, XRN1, XRRA1, XXYLT1, YARS1, YBX2, YBX3, YDJC, YEATS2, YES1, YIF1A,
YIF1B, YIPF1, YIPF2, YIPF4, YIPF5, YJU2, YJU2B, YKT6, YME1L1, YOD1, YPEL2, YPEL3, YPEL4, YPEL5, YRDC, YTHDC1, YTHDF1, YTHDF2, YTHDF3, YWHAB, YWHAG, YWHAH, YWHAQ, YWHAZ, YY1,
YY1AP1, ZBED11, ZBED3, ZBED4, ZBED5, ZBED6, ZBTB1, ZBTB14, ZBTB17, ZBTB18, ZBTB25, ZBTB26, ZBTB3, ZBTB35, ZBTB37, ZBTB38, ZBTB41, ZBTB45, ZBTB48, ZBTB5, ZBTB7B, ZBTB7C, ZBTB8A, ZBTB8B, ZC2HC1A,
ZC3H11A, ZC3H12A, ZC3H12C, ZC3H14, ZC3H15, ZC3H18, ZC3H3, ZC3H4, ZC3H6, ZC3H7A, ZCCHC12, ZCCHC14, ZCCHC17, ZCCHC2, ZCCHC24, ZCCHC4, ZCCHC8, ZCWPW1, ZCWPW2, ZDHHC12, ZDHHC14, ZDHHC17, ZDHHC18, ZDHHC2, ZDHHC20,
ZDHHC24, ZDHHC3, ZDHHC5, ZDHHC8, ZEB2, ZER1, ZFAND1, ZFAND2A, ZFAND3, ZFAND4, ZFAND5, ZFAND6, ZFAT, ZFHX2, ZFP1, ZFP36, ZFP36L1, ZFP36L2, ZFP41, ZFP64, ZFP69, ZFP82, ZFP90, ZFP91, ZFP91-CNTF,
ZFPL1, ZFPM1, ZFR, ZFTRAF1, ZFYVE1, ZFYVE16, ZFYVE21, ZGPAT, ZGRF1, ZHX1, ZHX1-C8orf76, ZHX3, ZIC1, ZKSCAN2, ZKSCAN3, ZKSCAN5, ZKSCAN7, ZMAT2, ZMIZ1, ZMIZ2, ZMYM2, ZMYM3, ZMYM5, ZMYND19, ZMYND8,
ZNF10, ZNF101, ZNF106, ZNF107, ZNF112, ZNF12, ZNF134, ZNF138, ZNF140, ZNF143, ZNF148, ZNF16, ZNF160, ZNF165, ZNF174, ZNF175, ZNF177, ZNF180, ZNF185, ZNF19, ZNF197, ZNF202, ZNF213, ZNF217, ZNF219,
ZNF225, ZNF226, ZNF24, ZNF25, ZNF250, ZNF251, ZNF256, ZNF260, ZNF263, ZNF268, ZNF274, ZNF276, ZNF277, ZNF28, ZNF280A, ZNF280B, ZNF280D, ZNF281, ZNF283, ZNF286A, ZNF292, ZNF296, ZNF302, ZNF316, ZNF318,
ZNF320, ZNF321P, ZNF322, ZNF324, ZNF324B, ZNF326, ZNF331, ZNF333, ZNF335, ZNF33B, ZNF34, ZNF343, ZNF346, ZNF347, ZNF350, ZNF354A, ZNF367, ZNF37A, ZNF384, ZNF385C, ZNF396, ZNF398, ZNF408, ZNF410, ZNF414,
ZNF416, ZNF419, ZNF425, ZNF428, ZNF431, ZNF433, ZNF438, ZNF440, ZNF441, ZNF442, ZNF443, ZNF444, ZNF446, ZNF451, ZNF460, ZNF461, ZNF462, ZNF468, ZNF473, ZNF484, ZNF487, ZNF488, ZNF490, ZNF493, ZNF496,
ZNF503, ZNF507, ZNF510, ZNF511, ZNF511-PRAP1, ZNF517, ZNF518A, ZNF524, ZNF525, ZNF527, ZNF532, ZNF536, ZNF540, ZNF543, ZNF547, ZNF550, ZNF552, ZNF555, ZNF558, ZNF559, ZNF561, ZNF563, ZNF566, ZNF567, ZNF569,
ZNF57, ZNF570, ZNF571, ZNF576, ZNF580, ZNF581, ZNF584, ZNF585A, ZNF586, ZNF593, ZNF594, ZNF596, ZNF600, ZNF605, ZNF606, ZNF609, ZNF611, ZNF616, ZNF622, ZNF623, ZNF624, ZNF627, ZNF628, ZNF629, ZNF638,
ZNF644, ZNF652, ZNF653, ZNF658, ZNF668, ZNF669, ZNF670, ZNF670-ZNF695, ZNF672, ZNF680, ZNF684, ZNF687, ZNF689, ZNF692, ZNF695, ZNF696, ZNF697, ZNF7, ZNF70, ZNF703, ZNF704, ZNF706, ZNF707, ZNF71, ZNF721,
ZNF74, ZNF740, ZNF746, ZNF76, ZNF761, ZNF764, ZNF765, ZNF766, ZNF768, ZNF77, ZNF770, ZNF771, ZNF774, ZNF775, ZNF778, ZNF783, ZNF784, ZNF785, ZNF786, ZNF787, ZNF789, ZNF79, ZNF800, ZNF805, ZNF816,
ZNF821, ZNF83, ZNF836, ZNF837, ZNF839, ZNF84, ZNF845, ZNF846, ZNF860, ZNF862, ZNF875, ZNF891, ZNF92, ZNFX1, ZNHIT2, ZNHIT3, ZNRF2, ZNRF3, ZPR1, ZRANB3, ZSCAN1, ZSCAN12, ZSCAN2, ZSCAN20, ZSCAN21,
ZSCAN22, ZSCAN29, ZSCAN30, ZSCAN32, ZSCAN5A, ZSWIM1, ZSWIM3, ZSWIM4, ZSWIM7, ZSWIM9, ZW10, ZWINT, ZXDC, ZYG11A, ZYG11B, ZYX, ZZEF1, ZZZ3

Transcription factor: LEF1 (lymphoid enhancer binding factor 1)
